# autoimmune disease of endocrine system

Organism: Homo sapiens
Source: Harmonizome dataset DISEASES Curated Gene-Disease Association Evidence Scores
Set type: disease
Association: gene-disease associations by integrating evidence from manual literature curation
Measurement: association by literature curation

A hypersensitivity reaction type II disease that is the abnormal functioning of the immune system resulting in production of antibodies or T cells against cells and/or tissues in the endocrine system. (Human Disease Ontology, DOID_0060005)

Genes (8):
- CD40 (CD40 molecule)
- CTLA4 (cytotoxic T-lymphocyte associated protein 4)
- HLA-DRB1 (major histocompatibility complex, class II, DR beta 1)
- IL2RA (interleukin 2 receptor subunit alpha)
- PTPN22 (protein tyrosine phosphatase non-receptor type 22)
- SCGB3A2 (secretoglobin family 3A member 2)
- TG (thyroglobulin)
- TSHR (thyroid stimulating hormone receptor)
